Cell type: Memory B cell, Liver
Species: Homo sapiens
Database: CellMarker 2.0
Cell Ontology: CL:0000787
Papers: The human fetal lymphocyte lineage: identification by CD27 and LIN28B expression in B cell progenitors. Journal of leukocyte biology 2013 (PMID 23901121)
Tissue: Liver
Condition: normal

Marker genes (1):
- CD27 (CD27 molecule): experiment (PMID 23901121)
